NCI-H1568
Homo sapiens, Harmonizome dataset Sanger Dependency Map Cancer Cell Line Proteomics

cell line derived from Non-Small Cell Lung Carcinoma Metastasis (Cell Model Passports, SIDM00750)

Link: https://cellmodelpassports.sanger.ac.uk/passports/SIDM00750
Set type: cell line
Association: gene-cell line associations by differential expression of genes across cell lines
Measurement: protein expression by mass spectrometry

Higher abundance (100):
ADAR, ALDH3B1, ARL8B, ATRN, BKGD, BPTF, BRINP1, CCDC59, CDS1, CIP2A, CNPY2, CTSH, DACH1, DHRS7, DKC1, DNAJC10, DNAJC8, EFNA1, EGFR, ERBB2, FAT1, FBL, FKBP2, FNDC3A, GAR1,
GFER, GOLGA5, HACD3, HFE, HLA-H, HNRNPA3, HNRNPH2, ITPR3, KRT74, KRT75, KRT79, KRT80, LAMP1, LAMP2, LAMTOR3, LCN2, LENG1, LOC105371061, LOC105377329, LRCH4, MCFD2, MIMS1, MRPL57, MTHFD1L, MTMR11,
NHP2, NKRF, NME3, OCIAD1, OSTC, P2RX4, PEX11B, PEX3, PHLDA1, PPIB, PPT1, PRSS56, PSME4, RBMXL1, RCC1, RDH11, SALL4, SCP2, SENP3, SLC27A3, SLC29A2, SLC35F6, SMIM20, SOD2, SP100,
SPEN, SPTY2D1, SSR1, STXBP3, SUMF2, TAP1, TAP2, TAPBP, TATDN1, TCHHL1, TDRKH, TIMM8A, TMED4, TMED5, TOMM34, TRRAP, TSR1, TTN, UGGT1, VAPA, VN1R110P, WASL, WDR46, ZC3HC1, ZCCHC8

Lower abundance (100):
- ADAM15 (ADAM metallopeptidase domain 15)
- ADRM1 (ADRM1 26S proteasome ubiquitin receptor)
- AHCY (adenosylhomocysteinase)
- AMPD2 (adenosine monophosphate deaminase 2)
- AP3S1 (adaptor related protein complex 3 subunit sigma 1)
- ATP6V1E1 (ATPase H+ transporting V1 subunit E1)
- ATP6V1H (ATPase H+ transporting V1 subunit H)
- BAG6 (BAG cochaperone 6)
- BRD7 (bromodomain containing 7)
- CCDC12 (coiled-coil domain containing 12)
- CDK1 (cyclin dependent kinase 1)
- CHAF1B (chromatin assembly factor 1 subunit B)
- CHMP5 (charged multivesicular body protein 5)
- CHST9 (carbohydrate sulfotransferase 9)
- CSE1L (chromosome segregation 1 like)
- DDAH2 (DDAH family member 2, ADMA-independent)
- DNAJB1 (DnaJ heat shock protein family (Hsp40) member B1)
- DNPEP (aspartyl aminopeptidase)
- EDF1 (endothelial differentiation related factor 1)
- EEF2 (eukaryotic translation elongation factor 2)
- EIF2B3 (eukaryotic translation initiation factor 2B subunit gamma)
- EIF2B5 (eukaryotic translation initiation factor 2B subunit epsilon)
- EIF3A (eukaryotic translation initiation factor 3 subunit A)
- EIF3D (eukaryotic translation initiation factor 3 subunit D)
- EIF4B (eukaryotic translation initiation factor 4B)
- EIF4H (eukaryotic translation initiation factor 4H)
- ELOVL1 (ELOVL fatty acid elongase 1)
- ENTPD8 (ectonucleoside triphosphate diphosphohydrolase 8)
- ETF1 (eukaryotic translation termination factor 1)
- EXOC3 (exocyst complex component 3)
- G3BP1 (G3BP stress granule assembly factor 1)
- GAK (cyclin G associated kinase)
- GALK1 (galactokinase 1)
- GGCT (gamma-glutamylcyclotransferase)
- GPR132 (G protein-coupled receptor 132)
- HSP90AA1 (heat shock protein 90 alpha family class A member 1)
- INCENP (inner centromere protein)
- IPO7 (importin 7)
- IRF3 (interferon regulatory factor 3)
- KIN (Kin17 DNA and RNA binding protein)
- KPNA1 (karyopherin subunit alpha 1)
- KPNB1 (karyopherin subunit beta 1)
- LARP4 (La ribonucleoprotein 4)
- LINC01254 (long independently transcribed non-coding RNA 1254)
- LRRC34 (leucine rich repeat containing 34)
- MAPRE1 (microtubule associated protein RP/EB family member 1)
- NACA (nascent polypeptide associated complex subunit alpha)
- NCAPG (non-SMC condensin I complex subunit G)
- NSMCE2 (NSE2 SUMO ligase component of SMC5/6 complex)
- NTMT1 (N-terminal Xaa-Pro-Lys N-methyltransferase 1)
- NUDC (nuclear distribution C, dynein complex regulator)
- OTUD7B (OTU deubiquitinase 7B)
- PCNA (proliferating cell nuclear antigen)
- PDCD5 (programmed cell death 5)
- PGAM1 (phosphoglycerate mutase 1)
- PHYKPL (5-phosphohydroxy-L-lysine phospho-lyase)
- POLD1 (DNA polymerase delta 1, catalytic subunit)
- POLE4 (DNA polymerase epsilon 4, accessory subunit)
- PPA1 (inorganic pyrophosphatase 1)
- PPP1R7 (protein phosphatase 1 regulatory subunit 7)
- PPP2R1A (protein phosphatase 2 scaffold subunit Aalpha)
- PPWD1 (peptidylprolyl isomerase domain and WD repeat containing 1)
- PRPF38B (pre-mRNA processing factor 38B)
- PSMD1 (proteasome 26S subunit, non-ATPase 1)
- PSMD4 (proteasome 26S subunit ubiquitin receptor, non-ATPase 4)
- PSMD7 (proteasome 26S subunit, non-ATPase 7)
- PTGES3 (prostaglandin E synthase 3)
- PTPN23 (protein tyrosine phosphatase non-receptor type 23)
- RANGAP1 (Ran GTPase activating protein 1)
- RPA2 (replication protein A2)
- RPL21 (ribosomal protein L21)
- RPL24 (ribosomal protein L24)
- RPL31 (ribosomal protein L31)
- RPL36AL (ribosomal protein L36a like)
- RPL38 (ribosomal protein L38)
- RPS21 (ribosomal protein S21)
- RPS23 (ribosomal protein S23)
- RPS25 (ribosomal protein S25)
- RPSA (ribosomal protein SA)
- RSU1 (Ras suppressor protein 1)
- RWDD3 (RWD domain containing 3)
- SCCPDH (saccharopine dehydrogenase (putative))
- SCML2 (Scm polycomb group protein like 2)
- SEC23B (SEC23 homolog B, COPII component)
- SETD2 (SET domain containing 2, histone lysine methyltransferase)
- SMC4 (structural maintenance of chromosomes 4)
- SND1 (staphylococcal nuclease and tudor domain containing 1)
- STRAP (serine/threonine kinase receptor associated protein)
- TAF4 (TATA-box binding protein associated factor 4)
- TM7SF3 (transmembrane 7 superfamily member 3)
- TRMT112 (tRNA methyltransferase activator subunit 11-2)
- TRUB1 (TruB pseudouridine synthase family member 1)
- TTTY16 (testis expressed transcript, Y-linked 16)
- TUBA4B (tubulin alpha 4b)
- UCHL3 (ubiquitin C-terminal hydrolase L3)
- UHRF2 (ubiquitin like with PHD and ring finger domains 2)
- USP10 (ubiquitin specific peptidase 10)
- WARS2 (tryptophanyl tRNA synthetase 2, mitochondrial)
- XPNPEP3 (X-prolyl aminopeptidase 3)
- ZC3H15 (zinc finger CCCH-type containing 15)
